Structure: forearm muscle
Species: Mus musculus
Database: Alliance of Genome Resources curated wild-type expression
Identifier: EMAPA:32622
Parent terms: is a arm muscle; part of forearm
Child terms with annotated genes: pronator teres (3)
Aspect: anatomical structure

Genes expressed here (2):
- Acta2 (actin alpha 2, smooth muscle, aorta): (TS24, immunohistochemistry) PMID:22987639
- Tppp3 (tubulin polymerization-promoting protein family member 3): (TS26, RNA in situ) PMID:19235716

Further genes annotated to more specific terms (3):
- Ca3 (carbonic anhydrase 3)
- Ckm (creatine kinase, muscle)
- Csrp3 (cysteine and glycine-rich protein 3)
